# positive regulation of cell adhesion mediated by integrin

Organism: Rattus norvegicus
Source: Gene Ontology annotations
Aspect: biological process
Evidence codes: IBA biological aspect of ancestor; IEA electronic annotation; IGI genetic interaction; IMP mutant phenotype; ISO sequence orthology; ISS sequence or structural similarity

Any process that activates or increases the frequency, rate, or extent of cell adhesion mediated by integrin.

Genes annotated directly (10):
- Cd24 (CD24 molecule): acts upstream of or within, ISO
- Cib1 (calcium and integrin binding 1): involved in, ISS; ISO
- Fermt1 (FERM domain containing kindlin 1): involved in, IEA; ISO
- Ift74 (intraflagellar transport 74): acts upstream of or within, ISO
- Itgb3 (integrin subunit beta 3): involved in, IMP PMID:17868879
- P2ry12 (purinergic receptor P2Y12): involved in, IGI with Itgb1 (part of cellular response to ATP; occurs in microglial cell; has input Itgb1) PMID:20091784
- Ptpn6 (protein tyrosine phosphatase, non-receptor type 6): acts upstream of or within, ISO
- Rac3 (Rac family small GTPase 3): involved in, IEA; ISO
- Syk (spleen associated tyrosine kinase): involved in, ISS; IBA; ISO
- Tgfb2 (transforming growth factor, beta 2): involved in, ISS; ISO

Genes annotated directly: involved in, ISO (7):
- Foxc2 (forkhead box C2)
- Ccl21 (C-C motif chemokine ligand 21)
- Nckap1l (NCK associated protein 1 like)
- Lif (LIF, interleukin 6 family cytokine)
- Ret (ret proto-oncogene)
- Sfrp2 (secreted frizzled-related protein 2)
- Adam9 (ADAM metallopeptidase domain 9)

Further genes annotated to more specific terms (7):
Cd3e, Skap1, Piezo1, Ptk2, Podxl, Cxcl13, Ccl5

Identifier: GO:0033630
Synonyms: positive regulation of cell adhesion mediated by integrin complex
Parent terms: is a regulation of cell adhesion mediated by integrin; is a positive regulation of cell adhesion
Regulates: positively regulates cell adhesion mediated by integrin
Child terms with annotated genes: positive regulation of cell-cell adhesion mediated by integrin (8)
